Relations of Homo sapiens CARD11 in curated interaction databases, through Pathway Commons

CARD11 interacts with AKT1 (IntAct) [PMID 24548923]; BCL10 (BIND/IntAct/DIP/BioGRID/HPRD) [PMID 11278692, 12154360, 15122200, 15541657, 16186825, 16356855 and 16 more]; CASP8 (BioGRID) [PMID 18625728]; CBLB (IntAct/DIP/BioGRID) [PMID 19815501]; CCND1 (BioGRID) [PMID 23322406]; CHUK (BioGRID) [PMID 16356855, 18625728]; COPS5 (IntAct/BioGRID) [PMID 19444310]; CSNK1A1 (IntAct/DIP/BioGRID) [PMID 19118383, 25088585]; DPP4 (BioGRID) [PMID 17287217]; FYB1 (BioGRID) [PMID 20164171]; GPS1 (IntAct/BioGRID) [PMID 19444310]; IKBKB (DIP) [PMID 19118383]; IKBKG (IntAct/BioGRID/HPRD) [PMID 15184390, 16301747, 17363905, 18625728]; MALT1 (IntAct/DIP/BioGRID) [PMID 17948050, 19118383, 22528498, 23322406, 25748427, 31961340 and 1 more]; MAP3K7 (BioGRID/HPRD) [PMID 16186825, 16301747, 18625728, 20164171, 27497262]; MAP4K1 (IntAct/DIP/BioGRID) [PMID 19706536]; PDPK1 (BIND/IntAct/BioGRID/HPRD) [PMID 15802604, 21900206]; PPP2CA (BioGRID) [PMID 21157432]; PPP2R1A (BioGRID) [PMID 21157432]; PRKCB (BioGRID/HPRD) [PMID 16356855]; PRKCD (IntAct/BioGRID) [PMID 22528498]; PRKCQ (BIND/IntAct/BioGRID/HPRD) [PMID 14673152, 16356855, 19706536, 20164171, 21157432, 22528498]; RBCK1 (BioGRID) [PMID 33329596]; RNF181 (BioGRID) [PMID 26711259]; RNF31 (BioGRID) [PMID 27777308, 33329596].
CARD11 interacts with RPS27A (DIP) [PMID 19815501]; SH2D3C (HPRD) [PMID 16825666]; SRPK2 (BioGRID) [PMID 26167880]; STUB1 (BioGRID) [PMID 23322406]; TAB1 (IntAct/BioGRID) [PMID 21900206]; TAB3 (BioGRID) [PMID 27497262]; TNFAIP3 (BioGRID) [PMID 35099607]; TNIP1 (BioGRID) [PMID 35099607]; TRAF6 (BioGRID) [PMID 18625728]; TRIM37 (BioGRID) [PMID 33194618]; UBA52 (DIP) [PMID 19815501]; UBB (DIP) [PMID 19815501]; UBC (IntAct/DIP) [PMID 19815501]; USP18 (BioGRID) [PMID 23825189]; USP2 (BioGRID) [PMID 23264041]; WDR1 (HPRD) [PMID 17293856]; ZAP70 (HPRD) [PMID 12154360].
CARD11 is in a complex with BCL10 (CORUM) [PMID 17098202, 17478723]; FYB1 (CORUM) [PMID 17478723]; MALT1 (CORUM) [PMID 17098202, 17478723].